# YL-1

Organism: Drosophila melanogaster
Source: GTRD 18.06
Method: at least one ChIP-seq meta-cluster of the factor in the promoter, -1000 to +100 bp from the transcription start site

Bound genes (62):
Ptpmeg2, Nup37, sp3, snoRNA:Or-aca5, RpL27, temp, snoRNA:Psi18S-920, Vha36-1, ATPsyngamma, Uhg4, dnc, RpS27, RpL37A, Vha13, CG5541, RpS10b, bys, org-1, CG3071, eEF1gamma, CG8187, viaf, Gapdh2, cpo, yata,
snoRNA:Me28S-G3255a, Boot, snoRNA:Psi28S-2949, snoRNA:Me28S-A982a, Nup154, Rpt3, RpL8, Rok, RpL9, CG11122, Fas2, Ugalt, ATPsynO, RpL10Ab, CG8079, msn, Nsf2, Nup58, mir-9378, CG11597, snoRNA:Or-aca2, mRpL23, CR33222, mRpL41, CG14100,
mRpS6, RpS6, amon, jp, CG9004, RpS19a, asRNA:CR45305, Alg3, CG5946, Cip4, eIF2Bbeta, RpS30
